Organism: Canis lupus familiaris
Source: Gene Ontology annotations
Aspect: biological process
Evidence codes: IEA electronic annotation

Genes annotated directly (1):
- CLDN5 (claudin 5): involved in, IEA

GO term: establishment of blood-retinal barrier
Establishment of the barrier between the blood and the retina. The blood-retinal barrier is located at two levels, forming an outer barrier in the retinal pigment epithelium and an inner barrier in the endothelial membrane of the retinal vessels. Both these membranes have tight junctions of the 'nonleaky' type.
Identifier: GO:1990963
Synonyms: establishment of blood-retina barrier
Parent terms: is a cell development
